GO term: nicotinate phosphoribosyltransferase activity
Species: Aspergillus nidulans FGSC A4
Database: Gene Ontology annotations
Description: Catalysis of the reaction: nicotinate + 5-phospho-alpha-D-ribose 1-diphosphate + ATP + H2O = nicotinate beta-D-ribonucleotide + ADP + phosphate + diphosphate.
Identifier: GO:0004516
Parent terms: is a ligase activity, forming carbon-nitrogen bonds
Aspect: molecular function
Evidence codes: IBA biological aspect of ancestor; IEA electronic annotation

Genes annotated directly (1):
- ANIA_09116 (nicotinate phosphoribosyltransferase): enables, IBA; IEA
